ventral nerve cord (part 2 of 2)
Caenorhabditis elegans, Alliance of Genome Resources curated wild-type expression

a large process bundle that runs along the vental mid-line extending from the ventral region of the nerve ring.

Identifier: WBbt:0005829
Parent terms: is a Anatomy; part of somatic nervous system

Genes expressed here, continued:
- smo-1: (Nematoda Life Stage, in situ reporter) PMID:15466489
- mfb-1: (Nematoda Life Stage, in situ reporter) PMID:15507120
- ida-1: (Nematoda Life Stage, in situ reporter) PMID:11206415
- nape-1 (N-acyl-phosphatidylethanolamine-hydrolyzing phospholipase D 1): (Nematoda Life Stage, in situ reporter) PMID:21562563; (Nematoda Life Stage, in situ reporter) PMID:25423491
- unc-116: (Nematoda Life Stage, in situ reporter) PMID:15563606
- lin-11: (Nematoda Life Stage, in situ reporter) PMID:17244357
- riok-1: (Nematoda Life Stage, in situ reporter) PMID:24929033
- atf-2: (Nematoda Life Stage, in situ reporter) PMID:17244357
- kcc-1: (Nematoda Life Stage, in situ reporter) PMID:19675228
- ncx-3: (Nematoda Life Stage, in situ reporter) PMID:23893482
- arl-1: (Nematoda Life Stage, in situ reporter) PMID:15576487
- crb-3: (larva Ce, in situ reporter) PMID:25661870
- hpo-30: (Nematoda Life Stage, in situ reporter) PMID:23889932
- klp-20: (L1 larva Ce, expression assay) PMID:36893881
- lron-5 (LRRCT domain-containing protein): (Nematoda Life Stage, in situ reporter) PMID:22138642
- ins-30: (Nematoda Life Stage, in situ reporter) PMID:23539137
- odr-2: (Nematoda Life Stage, in situ reporter) PMID:11139503; (Nematoda Life Stage, in situ reporter) PMID:16466809
- rbc-1: (Nematoda Life Stage, in situ reporter) PMID:16480708
- unc-64: (Nematoda Life Stage, immunohistochemistry) PMID:9614171
- reps-1: (Nematoda Life Stage, in situ reporter) PMID:23424658
- F16B4.4 (Glycine-rich cell wall structural protein): (larva Ce, in situ reporter) PMID:20226563; (adult Ce, in situ reporter) PMID:20226563
- ztf-25: (Nematoda Life Stage, in situ reporter) PMID:17244357
- C46E10.8: (Nematoda Life Stage, in situ reporter) PMID:17244357; (Nematoda Life Stage, in situ reporter) PMID:20026024
- nhr-62: (Nematoda Life Stage, in situ reporter) PMID:17244357
- mlc-3: (Nematoda Life Stage, in situ reporter) PMID:21611156
- lim-4: (Nematoda Life Stage, in situ reporter) PMID:17244357
- cnd-1: (Nematoda Life Stage, in situ reporter) PMID:32601060
- alg-1: (Nematoda Life Stage, immunohistochemistry) PMID:22448270
- djr-1.2 (Glutathione-independent glyoxalase DJR-1.2): (Nematoda Life Stage, in situ reporter) PMID:22523093
- eva-1: (Nematoda Life Stage, in situ reporter) PMID:21611156; (Nematoda Life Stage, in situ reporter) PMID:17901337
- Y43F8B.2: (adult Ce, in situ reporter) PMID:20226563; (larva Ce, in situ reporter) PMID:20226563
- arf-5: (Nematoda Life Stage, in situ reporter) PMID:15576487
- phm-2: (Nematoda Life Stage, in situ reporter) PMID:30965033
- mir-80: (Nematoda Life Stage, in situ reporter) PMID:24009527
- glb-25 (Globin domain-containing protein): (Nematoda Life Stage, in situ reporter) PMID:18844991
- ric-4: (Nematoda Life Stage, immunohistochemistry) PMID:14529613
- drn-1 (GTP-binding protein drn-1): (Nematoda Life Stage, in situ reporter) PMID:34549172; (Nematoda Life Stage, in situ reporter) PMID:22897658
- pxn-1: (Nematoda Life Stage, in situ reporter) PMID:25475546
- W05H12.1: (Nematoda Life Stage, in situ reporter) PMID:17244357
- ceh-39 (Homeobox protein ceh-39): (Nematoda Life Stage, in situ reporter) PMID:17244357
- syd-2: (Nematoda Life Stage, immunohistochemistry) PMID:15829635
- glb-27: (Nematoda Life Stage, in situ reporter) PMID:18844991
- daf-1: (Nematoda Life Stage, in situ reporter) PMID:30266591; (Nematoda Life Stage, in situ reporter) PMID:10887089
- bir-1: (Nematoda Life Stage, in situ reporter) PMID:12084813
- ins-6: (Nematoda Life Stage, in situ reporter) PMID:11274053
- rnf-113: (Nematoda Life Stage, in situ reporter) PMID:17244357; (Nematoda Life Stage, in situ reporter) PMID:21611156
- lev-10: (Nematoda Life Stage, in situ reporter) PMID:35585325
- alr-1: (Nematoda Life Stage, in situ reporter) PMID:17244357
- ceh-41: (Nematoda Life Stage, in situ reporter) PMID:17244357
- mig-17: (Nematoda Life Stage, in situ reporter) PMID:17848203
- ctn-1 (Alpha-catulin): (Nematoda Life Stage, in situ reporter) PMID:20865173
- ztf-22 (C2H2-type domain-containing protein): (Nematoda Life Stage, in situ reporter) PMID:17244357
- mfsd-6: (Nematoda Life Stage, in situ reporter) PMID:26079877
- cah-3: (Nematoda Life Stage, in situ reporter) PMID:21435556
- aakg-3 (CBS domain-containing protein): (Nematoda Life Stage, in situ reporter) PMID:17848203
- snb-1: (Nematoda Life Stage, in situ reporter) PMID:10476681
- lsy-2 (Zinc finger protein lsy-2): (Nematoda Life Stage, in situ reporter) PMID:17244357
- madf-10: (Nematoda Life Stage, in situ reporter) PMID:18284693
- unc-38: (Nematoda Life Stage, in situ reporter) PMID:16467519; (Nematoda Life Stage, in situ reporter) PMID:16466809
- daf-16: (Nematoda Life Stage, in situ reporter) PMID:23586691; (Nematoda Life Stage, in situ reporter) PMID:17244357
- daf-28: (Nematoda Life Stage, in situ reporter) PMID:23539137
- rad-23: (newly molted young adult hermaphrodite Ce, in situ reporter) PMID:26490867
- nck-1: (Nematoda Life Stage, in situ reporter) PMID:21443870
- seb-3: (Nematoda Life Stage, in situ reporter) PMID:22853648
- hmg-4: (Nematoda Life Stage, in situ reporter) PMID:17244357
- K10B2.4: (Nematoda Life Stage, in situ reporter) PMID:18284693
- hbl-1: (Nematoda Life Stage, in situ reporter) PMID:12737800; (Nematoda Life Stage, in situ reporter) PMID:20442418
- madf-11: (Nematoda Life Stage, in situ reporter) PMID:18629017
- oma-2: (Nematoda Life Stage, in situ reporter) PMID:17244357
- elo-2: (Nematoda Life Stage, in situ reporter) PMID:12586704
- egl-18 (Putative transcription factor egl-18): (Nematoda Life Stage, in situ reporter) PMID:17244357
- arrd-6: (Nematoda Life Stage, in situ reporter) PMID:11997343
- fbxa-64 (F-box domain-containing protein): (Nematoda Life Stage, in situ reporter) PMID:17848203
- alg-2: (Nematoda Life Stage, in situ reporter) PMID:22448270
- cnb-1 (EF-hand domain-containing protein;Protein phosphatase 2B regulatory subunit cnb-1): (Nematoda Life Stage, in situ reporter) PMID:12221132
- ppk-3: (Nematoda Life Stage, in situ reporter) PMID:16801682
- glb-22: (Nematoda Life Stage, in situ reporter) PMID:18844991
- pqn-21: (Nematoda Life Stage, in situ reporter) PMID:23586691
- atg-4.1: (Nematoda Life Stage, in situ reporter) PMID:17244357
- glb-18: (Nematoda Life Stage, in situ reporter) PMID:18844991
- ppk-1: (Nematoda Life Stage, in situ reporter) PMID:17475243
- lis-1: (Nematoda Life Stage, in situ reporter) PMID:11685578
- mep-1: (Nematoda Life Stage, in situ reporter) PMID:17244357
- gid-8: (Nematoda Life Stage, in situ reporter) PMID:21611156
- glb-4: (Nematoda Life Stage, in situ reporter) PMID:18844991
- cmk-1 (Calcium/calmodulin-dependent protein kinase type 1): (Nematoda Life Stage, in situ reporter) PMID:32550391
- aex-2: (Nematoda Life Stage, in situ reporter) PMID:18852466
- ceh-10: (Nematoda Life Stage, in situ reporter) PMID:17244357
- glb-32: (Nematoda Life Stage, in situ reporter) PMID:18844991
- hsp-16.2: (Nematoda Life Stage, in situ reporter) PMID:1550963
- unc-49: (Nematoda Life Stage, in situ reporter) PMID:12684444
- vab-2: (Nematoda Life Stage, immunohistochemistry) PMID:10619431
- rib-1: (3-fold embryo Ce, in situ reporter) PMID:28068429; (2-fold embryo Ce, in situ reporter) PMID:28068429; 3 more
- ztf-26: (Nematoda Life Stage, in situ reporter) PMID:23586691
- wdr-20: (Nematoda Life Stage, in situ reporter) PMID:24356955
- efl-3: (Nematoda Life Stage, in situ reporter) PMID:21596899
- itr-1: (Nematoda Life Stage, immunohistochemistry) PMID:10610772
- ins-1: (Nematoda Life Stage, in situ reporter) PMID:23539137; (Nematoda Life Stage, in situ reporter) PMID:11274053
- daf-18: (Nematoda Life Stage, in situ reporter) PMID:22916028; (Nematoda Life Stage, immunohistochemistry) PMID:19853560
- lin-39: (Nematoda Life Stage, in situ reporter) PMID:17244357; (Nematoda Life Stage, in situ reporter) PMID:18981268
- bcat-1: (Nematoda Life Stage, in situ reporter) PMID:21611156
- mls-2 (Homeobox protein mls-2): (Nematoda Life Stage, in situ reporter) PMID:17244357
- ceh-44: (Nematoda Life Stage, in situ reporter) PMID:17244357
- hmbx-1: (Nematoda Life Stage, in situ reporter) PMID:17244357
- nhr-80: (Nematoda Life Stage, in situ reporter) PMID:21423649
- zag-1: (Nematoda Life Stage, in situ reporter) PMID:17244357
- K09A9.6: (Nematoda Life Stage, in situ reporter) PMID:17848203
- ebp-2: (larva Ce, in situ reporter) PMID:20226563; (adult Ce, in situ reporter) PMID:20226563
- unc-10: (Nematoda Life Stage, immunohistochemistry) PMID:11559854
- Y116A8C.20: (Nematoda Life Stage, in situ reporter) PMID:17244357
- fkh-2: (Nematoda Life Stage, in situ reporter) PMID:17244357
- gar-3 (Muscarinic acetylcholine receptor gar-3): (Nematoda Life Stage, in situ reporter) PMID:23986249
- F53E10.6: (larva Ce, in situ reporter) PMID:20226563; (adult Ce, in situ reporter) PMID:20226563
- F37H8.5: (Nematoda Life Stage, in situ reporter) PMID:21611156
- ags-3: (Nematoda Life Stage, in situ reporter) PMID:21832186
- casy-1: (Nematoda Life Stage, in situ reporter) PMID:29529030
- lin-10 (Protein lin-10): (Nematoda Life Stage, immunohistochemistry) PMID:10359617; (Nematoda Life Stage, expression assay) PMID:33526581
- smp-1: (Nematoda Life Stage, in situ reporter) PMID:15936335
- eor-2 (EOR-2): (Nematoda Life Stage, in situ reporter) PMID:15355793
- ebax-1: (Nematoda Life Stage, in situ reporter) PMID:24012004
- mir-34: (Nematoda Life Stage, in situ reporter) PMID:27905558
- T27A8.2 (Fork-head domain-containing protein): (Nematoda Life Stage, in situ reporter) PMID:17244357
- K08C7.4: (Nematoda Life Stage, in situ reporter) PMID:33978570
- cah-4: (Nematoda Life Stage, in situ reporter) PMID:19648295
- mir-87: (all stages Ce, in situ reporter) PMID:20226079
- mab-10: (Nematoda Life Stage, RNA in situ) PMID:21862562
- ubc-25 (Ubiquitin-conjugating enzyme E2 25): (Nematoda Life Stage, in situ reporter) PMID:12763049
- rbf-1: (Nematoda Life Stage, immunohistochemistry) PMID:11717359
- ptrn-1: (Nematoda Life Stage, in situ reporter) PMID:24569480
- ceh-81: (Nematoda Life Stage, in situ reporter) PMID:17244357
- scc-1: (Nematoda Life Stage, immunohistochemistry) PMID:12808038
- cav-1 (Caveolin;Caveolin-1): (larva Ce, in situ reporter) PMID:29945933
- sup-1: (Nematoda Life Stage, in situ reporter) PMID:23051648
- cbpl-1: (Nematoda Life Stage, in situ reporter) PMID:21611156
- pcm-1 (Protein-L-isoaspartate O-methyltransferase): (Nematoda Life Stage, in situ reporter) PMID:18977240
- mab-23: (Nematoda Life Stage, in situ reporter) PMID:12231628
- pkc-2: (Nematoda Life Stage, northern) PMID:9045693
- nhr-133: (Nematoda Life Stage, in situ reporter) PMID:17244357
- let-23: (Nematoda Life Stage, expression assay) PMID:33526581
- dlc-1: (Nematoda Life Stage, in situ reporter) PMID:21695221
- ins-3: (Nematoda Life Stage, in situ reporter) PMID:11274053; (Nematoda Life Stage, in situ reporter) PMID:23539137
- ceh-62: (Nematoda Life Stage, in situ reporter) PMID:17244357
- lim-6: (Nematoda Life Stage, in situ reporter) PMID:17244357
- C02E7.6: (larva Ce, in situ reporter) PMID:20226563; (adult Ce, in situ reporter) PMID:20226563
- T10B11.6: (Nematoda Life Stage, in situ reporter) PMID:21611156
- tbx-39: (Nematoda Life Stage, in situ reporter) PMID:17244357
- pmk-2: (Nematoda Life Stage, in situ reporter) PMID:25671546
- F37B4.10: (Nematoda Life Stage, in situ reporter) PMID:17244357
- lin-14: (Nematoda Life Stage, immunohistochemistry) PMID:1916265
- molo-1 (MOLO1 domain-containing protein): (Nematoda Life Stage, in situ reporter) PMID:22922783
- srj-38: (Nematoda Life Stage, in situ reporter) PMID:29293491
- sea-1: (Nematoda Life Stage, in situ reporter) PMID:17244357
- dve-1: (Nematoda Life Stage, in situ reporter) PMID:17244357
- ins-35 (INSulin related): (Nematoda Life Stage, in situ reporter) PMID:23539137
- ina-1: (L4 larva Ce, in situ reporter) PMID:31461926; (L1 larva Ce, in situ reporter) PMID:31461926
- madd-4: (Nematoda Life Stage, in situ reporter) PMID:36918518; (Nematoda Life Stage, in situ reporter) PMID:24896188; 1 more
- nhr-40: (Nematoda Life Stage, in situ reporter) PMID:16920335
- T14B1.1: (Nematoda Life Stage, in situ reporter) PMID:16458514
- ape-1: (adult Ce, in situ reporter) PMID:20226563; (larva Ce, in situ reporter) PMID:20226563
- dhhc-10: (Nematoda Life Stage, in situ reporter) PMID:17244357
- gop-1: (Nematoda Life Stage, in situ reporter) PMID:28424218
- bkip-1: (Nematoda Life Stage, in situ reporter) PMID:21148004
- ceh-13: (Nematoda Life Stage, in situ reporter) PMID:23305862; (Nematoda Life Stage, in situ reporter) PMID:18981268; 2 more
- ceh-49: (Nematoda Life Stage, in situ reporter) PMID:17244357
- R53.5 (Peroxiredoxin-like 2A): (Nematoda Life Stage, in situ reporter) PMID:17244357
- dyn-1: (Nematoda Life Stage, immunohistochemistry) PMID:9802908
- klp-4 (Kinesin motor domain-containing protein): (Nematoda Life Stage, in situ reporter) PMID:22855524
- rsbp-1: (Nematoda Life Stage, in situ reporter) PMID:21611156
- sax-7: (Nematoda Life Stage, immunohistochemistry) PMID:11502758; (Nematoda Life Stage, immunohistochemistry) PMID:18791240; 2 more
- glp-1: (Nematoda Life Stage, in situ reporter) PMID:23305862
- gly-18: (adult Ce, in situ reporter) PMID:26292279; (larva Ce, in situ reporter) PMID:26292279
- drr-2: (Nematoda Life Stage, in situ reporter) PMID:20456299
- cank-26: (Nematoda Life Stage, in situ reporter) PMID:15693946
- vab-7: (Nematoda Life Stage, immunohistochemistry) PMID:11861469; (Nematoda Life Stage, in situ reporter) PMID:17244357
- lin-4: (Nematoda Life Stage, in situ reporter) PMID:22692424
- unc-18: (Nematoda Life Stage, in situ reporter) PMID:38716379
- mdl-1 (Mad-like protein 1): (Nematoda Life Stage, in situ reporter) PMID:17244357
- rab-6.2 (Ras-related protein rab-6.2): (Nematoda Life Stage, in situ reporter) PMID:22213799
- zip-5: (Nematoda Life Stage, in situ reporter) PMID:17244357
- arf-6: (Nematoda Life Stage, in situ reporter) PMID:15576487
- ins-7: (Nematoda Life Stage, in situ reporter) PMID:23539137; (Nematoda Life Stage, in situ reporter) PMID:11274053
- unc-31: (adult Ce, expression assay) PMID:36302635
- dma-1: (Nematoda Life Stage, in situ reporter) PMID:22138642
- zipt-7.1: (Nematoda Life Stage, in situ reporter) PMID:15533247
- har-1: (Nematoda Life Stage, in situ reporter) PMID:21611156
- pxf-1: (Nematoda Life Stage, expression assay) PMID:36311020; (Nematoda Life Stage, in situ reporter) PMID:15525675
- ccch-2 (C3H1-type domain-containing protein): (Nematoda Life Stage, in situ reporter) PMID:17244357
- klp-11: (Nematoda Life Stage, immunohistochemistry) PMID:9950681
- lin-2: (Nematoda Life Stage, expression assay) PMID:33526581
- fmo-4: (Nematoda Life Stage, in situ reporter) PMID:28859089
- unc-13: (Nematoda Life Stage, in situ reporter) PMID:11377834
- hmg-20: (Nematoda Life Stage, in situ reporter) PMID:17244357
- unc-119: (Nematoda Life Stage, in situ reporter) PMID:8996090; (Nematoda Life Stage, in situ reporter) PMID:32550391; 1 more
- wsp-1: (Nematoda Life Stage, in situ reporter) PMID:20501656
- glb-6: (Nematoda Life Stage, in situ reporter) PMID:18844991; (Nematoda Life Stage, in situ reporter) PMID:11997343
- hmg-5: (Nematoda Life Stage, in situ reporter) PMID:17244357
- ceh-88: (Nematoda Life Stage, in situ reporter) PMID:17244357
- tba-2: (Nematoda Life Stage, expression assay) PMID:27654945
- D2007.2: (Nematoda Life Stage, in situ reporter) PMID:34549172
- ceh-43: (Nematoda Life Stage, in situ reporter) PMID:17244357
- rimb-1: (Nematoda Life Stage, in situ reporter) PMID:31530643
- efn-4: (Nematoda Life Stage, in situ reporter) PMID:26903502
- zyg-8: (Nematoda Life Stage, immunohistochemistry) PMID:22956537
- nhr-47: (Nematoda Life Stage, in situ reporter) PMID:17244357
- trpa-1: (Nematoda Life Stage, in situ reporter) PMID:17450139
- vms-1: (Nematoda Life Stage, in situ reporter) PMID:21070972
- mig-15: (Nematoda Life Stage, in situ reporter) PMID:11967148
- rbm-5: (Nematoda Life Stage, in situ reporter) PMID:30295127
- puf-9: (Nematoda Life Stage, in situ reporter) PMID:17412319
- nlg-1: (Nematoda Life Stage, in situ reporter) PMID:21611156
- lgg-1: (Nematoda Life Stage, in situ reporter) PMID:21611156
- aldo-1: (Nematoda Life Stage, in situ reporter) PMID:21611156
- daf-4: (Nematoda Life Stage, in situ reporter) PMID:9334330
- ptp-1: (Nematoda Life Stage, in situ reporter) PMID:11890665
- nmgp-1 (Neuronal Membrane GlycoProtein): (adult hermaphrodite Ce, in situ reporter) PMID:34816431
- rnp-9: (Nematoda Life Stage, in situ reporter) PMID:25061667
- tlp-1: (Nematoda Life Stage, in situ reporter) PMID:17244357
- unc-1: (Nematoda Life Stage, immunohistochemistry) PMID:11287347
- attf-4: (Nematoda Life Stage, in situ reporter) PMID:23586691
- ceh-5: (Nematoda Life Stage, in situ reporter) PMID:17244357
- nhx-5: (Nematoda Life Stage, in situ reporter) PMID:12021279
- atgl-1: (Nematoda Life Stage, in situ reporter) PMID:33034119
- unc-17: (Nematoda Life Stage, immunohistochemistry) PMID:8342028
- clp-7: (Nematoda Life Stage, in situ reporter) PMID:22479198
- mab-20: (Nematoda Life Stage, in situ reporter) PMID:10648234
- asna-1: (Nematoda Life Stage, in situ reporter) PMID:7581455
- twk-7: (Nematoda Life Stage, in situ reporter) PMID:27535928
- sams-1: (Nematoda Life Stage, in situ reporter) PMID:21389045
- dbl-1 (Protein dbl-1): (Nematoda Life Stage, in situ reporter) PMID:9847238; (Nematoda Life Stage, in situ reporter) PMID:23019581
- ceh-9: (Nematoda Life Stage, in situ reporter) PMID:17244357
- abl-1: (Nematoda Life Stage, RNA in situ) PMID:15273685
- sod-1: (Nematoda Life Stage, in situ reporter) PMID:28322326
- egl-5: (Nematoda Life Stage, in situ reporter) PMID:17244357
- unc-63: (Nematoda Life Stage, in situ reporter) PMID:16672334; (Nematoda Life Stage, in situ reporter) PMID:15280391
- moe-3 (CCCH-type zinc finger protein moe-3): (Nematoda Life Stage, in situ reporter) PMID:17244357
- tba-1: (Nematoda Life Stage, expression assay) PMID:27654945
- twk-40: (Nematoda Life Stage, in situ reporter) PMID:35482723
- iglr-1: (Nematoda Life Stage, in situ reporter) PMID:22138642
- ins-10: (Nematoda Life Stage, in situ reporter) PMID:23539137
- ins-32: (Nematoda Life Stage, in situ reporter) PMID:23539137
- ari-1.1: (Nematoda Life Stage, in situ reporter) PMID:16457801
- aman-2: (Nematoda Life Stage, in situ reporter) PMID:16864579
- nab-1: (Nematoda Life Stage, in situ reporter) PMID:17151015
- ntc-1: (Nematoda Life Stage, in situ reporter) PMID:23112336
- ceh-17: (Nematoda Life Stage, in situ reporter) PMID:17244357
- ccb-2: (Nematoda Life Stage, in situ reporter) PMID:21878625
- ace-2: (Nematoda Life Stage, in situ reporter) PMID:12911746
- ins-18: (Nematoda Life Stage, in situ reporter) PMID:23539137
- ceh-20: (Nematoda Life Stage, in situ reporter) PMID:17244357
- unc-129: (Nematoda Life Stage, in situ reporter) PMID:16458514
- unc-5 (Netrin receptor unc-5): (Nematoda Life Stage, in situ reporter) PMID:12435363
- unc-40: (Nematoda Life Stage, in situ reporter) PMID:32439759
- ifb-1 (Intermediate filament protein ifb-1): (Nematoda Life Stage, in situ reporter) PMID:14529618
- rict-1: (Nematoda Life Stage, in situ reporter) PMID:19240135
- F13B12.1: (Nematoda Life Stage, in situ reporter) PMID:21611156
- ins-5: (Nematoda Life Stage, in situ reporter) PMID:11274053; (Nematoda Life Stage, in situ reporter) PMID:23539137
- ceh-38: (Nematoda Life Stage, in situ reporter) PMID:9661672
- clp-1: (Nematoda Life Stage, in situ reporter) PMID:22479198
- Y40B1B.7 (Coiled-coil domain-containing protein 86): (Nematoda Life Stage, in situ reporter) PMID:21611156
- srz-103: (Nematoda Life Stage, in situ reporter) PMID:33378642
- unc-41 (Putative stoned B-like protein): (Nematoda Life Stage, immunohistochemistry) PMID:22808098
- gld-1: (Nematoda Life Stage, in situ reporter) PMID:24258276
- prmt-1: (Nematoda Life Stage, in situ reporter) PMID:21611156
- mab-5: (Nematoda Life Stage, in situ reporter) PMID:17244357
- cdc-25.2: (Nematoda Life Stage, in situ reporter) PMID:27923661
